Organism: Homo sapiens
Source: Harmonizome dataset DepMap CRISPR Gene Dependency
Set type: cell line
Association: gene-cell line associations by sensitivity of cell line to gene knockdown
Measurement: relative cell proliferation

Genes (506):
ACAP1 CCL14 TTLL12 KCTD11 SRPX2 RAPGEF2 DEFB132 TLDC2 PRODH2 SLC28A1 PAK5 OAS3 CRYBB3 BRICD5 ETFBKMT SPMIP9 PHF21B OTUD6B OR13A1 ZNF33A TENM3 WNK3 PCED1A MCHR1 CHRDL1
ZKSCAN7 RNF128 TRMU HSD3B7 CA11 CGB7 WFDC3 SHKBP1 DND1 KRABD2 OGDHL MORC4 MPV17 ESCO1 U2AF1L4 H2BW2 LHFPL5 FNDC11 SERINC5 CDKN1A RTL9 PSPH RIC3 ZNF662 RET
SLC4A11 ANKRA2 ASGR2 GMCL1 SP3 ATPAF2 UNC45B NRN1L HPX FOXS1 CD1D BEX5 DRAXIN MICALL2 FGF6 TLE2 IFRD1 CEP170 GASK1B ASB10 C17orf107 KCNG4 CLSTN1 SIPA1L2 MEAK7
MYO1G STAP1 SLFN12 AQP2 ELMOD3 NLRC5 TMEM31 CCDC82 LOXL4 CTNS IGSF6 NTAN1 LRCH2 COL4A5 TUBA1A LYL1 MYO9B CLDN5 ACCS DAND5 MAG MIB2 CDPF1 ASPSCR1 CAPNS1
CREBZF CHRDL2 CSTF2 SEMA5B SPATA25 PHAF1 SPRY2 OLIG3 ATG3 SRARP CDS1 KCNC1 TCTN2 MICALL1 ADAMTSL5 ELL3 GKAP1 TXN2 ENPP1 RHOH TNFRSF18 C4orf36 ZNF569 NKAIN1 H1-10
ADAP2 ERN2 SLC4A3 SEBOX MRPL30 FABP1 TMEM41A DRAM1 SPIC IGSF3 SLC22A11 CRYBA1 SLC4A9 C1QTNF1 TULP1 ARHGAP31 UPRT ATG12 NSUN7 ACP6 HEPACAM ZNF768 SPRING1 COL8A2 DIP2B
RABL6 MAP4K4 ZNF253 FBXW9 BTRC SCRN3 FOXN1 ANK1 PLA2G4D DNAH2 SSH2 ST18 CA7 TAF7L ANO6 FOXN4 IL13RA2 TSPAN5 POM121L2 IGFALS SYNPO2L TBC1D8 ATRN RNF6 OR1L3
KCNE3 SND1 DLL4 PIGO SELPLG N4BP2L2 TMEM208 SULT6B1 JADE3 TRAF4 GGN STING1 OCA2 CTSA WNT3A CFAP100 GNLY REM1 CALML4 OR1D5 HGD SLC2A11 PHACTR3 CDHR5 LRIT1
GPRIN2 CFAP77 NDUFAF5 CAPN11 GTPBP10 PLIN4 ZNF596 ACSM4 ZSCAN9 PLXND1 NPFFR1 CYP2D6 TSTD1 CDHR3 NOG ZNF17 SLC25A18 SPAG6 SWSAP1 DYRK1B HOXB8 KIAA0408 NUPR2 MPHOSPH9 OPRM1
FRMPD1 CEMP1 C11orf52 CORO6 ABCA1 HARBI1 CPA1 CATSPER1 ALDOC FOXN3 CFAP57 RNASE13 REC8 SPTBN5 USP44 PLXNB3 CGN PIWIL3 BNC1 GPR19 TMEM184A NUAK2 GIPC1 CDC42EP4 RTKN2
TEKT5 CMTM3 VWA8 EGF C1QTNF9 APOC1 SSR1 L3MBTL2 CYTH4 IL34 USP31 SACK1G CRYGN ARMCX4 TMC7 HPSE RHAG RGL4 SMYD4 PSAT1 SACK1C CHCHD5 MTG1 TBKBP1 POLH
DNAAF5 ACOT8 ACTBL2 COQ5 PARN NOX1 HCN2 SLC16A12 STARD10 HSD17B8 EOMES PUS1 CIART UGGT1 SNX32 CYTH3 NCS1 CACNA1G TNNT3 TNFSF14 MYBPC2 PKD2L1 CCN6 ZNF133 CHPT1
GALK2 NDUFS3 PLPPR5 CSAD ST6GAL2 COL5A1 ENGASE NMRAL1 ARHGEF38 UBE2K FUT2 LRRC37B RMND1 MUS81 CD27 PPP1R3B RAB40A TPRG1 LAIR1 KLK13 ARHGAP21 GPR15 CLDN7 ASAP1 SPZ1
TRPM8 OR5AU1 CACNA1F FMO1 RAB9B CTIF MAP10 ZNF91 MGRN1 GJB7 FASTKD5 NTN4 ZPBP FZR1 ITIH2 MT1F SUN1 SLC2A4 DUSP3 MYOM2 GJB6 ATOSB RPUSD2 ATG2A CDKN2B
MRM1 VTN TMEM143 SEPTIN8 SERPINE3 POLL SLC7A9 STON2 DNAJB13 EED CLSTN3 SH2D3C IL4 GNB3 TTLL1 TUFT1 HNRNPA2B1 BLMH SLC6A6 IFNA7 ARSJ TPPP2 C6orf58 ZKSCAN3 ZNF790
ANKRD13B FFAR2 KDSR ATP1A3 MST1R LRRC18 TOMM70 NFAM1 MINAR1 TSPOAP1 CNDP2 PTAFR ASB6 NINJ2 KIAA2013 ILKAP TUBA3E PROX2 CFI PPIP5K1 ABRA CCDC121 STYK1 ARHGEF9 OTOG
CTDSP1 UCHL3 PDP2 SLAMF9 ANXA7 RPUSD3 LRRC75B AKIP1 COL24A1 BCDIN3D TECR TAC3 APOBEC3A CCDC87 PIGS MRPL40 NIPA2 CS PTP4A3 CLEC4G BAIAP2L2 ABHD3 CKM FLII KCTD14
SSR2 TSSK6 GRSF1 ZNF182 LOXL3 NCOA6 IGFBPL1 DMRTC2 OR8B3 POLG SHLD1 FHIP1B CYB5B TWF1 FEV HECTD1 OR6B2 PRX CATSPERG TYMP IBA57 AGBL3 HDAC9 SCARB2 IDH1
USHBP1 CCDC51 DSG1 TYRO3 ZNF486 PCDHGA12 NDUFA3 HM13 VCL NUAK1 SDF2 MYOF MANBA CFAP221 RRAGB ALDH5A1 MMP15 SLC10A4 DLGAP2 ZNF568 MCU DNAI1 TAMALIN UBXN4 DENND2A
C6orf47 YAP1 ARHGEF16 PTTG2 RNF41 PIP4P1 HPS1 DUSP26 MTFMT PCDHA13 MINPP1 ACSL3 SPEF1 EXOC3L4 AQP8 CDK5R1 CHRNB1 KCNA4 DYSF PROKR1 MYBPC3 LMBR1L ASIC1 MRPS17 KIFBP
COX19 ZNF215 ZNF829 MYO19 TMEM116 ARL8A

Set: NCIH841
Small Cell Lung Cancer cell line (Cancer Dependency Map)
Link: https://depmap.org/portal/cell_line/ACH-000292
